Disease: spermatogenic failure 82
Species: Homo sapiens
Database: GenCC gene-disease validity submissions
Identifier: MONDO:0957249

Genes (1):
- AKAP3 (A-kinase anchoring protein 3): limited (unknown, Labcorp Genetics (formerly Invitae)) PMID:25877373 PMID:31969357
